GO term: negative regulation of oligodendrocyte apoptotic process
Species: Homo sapiens
Database: Gene Ontology annotations
Description: Any process that stops, prevents or reduces the frequency, rate or extent of oligodendrocyte apoptotic process.
Identifier: GO:1900142
Synonyms: down regulation of oligodendrocyte apoptotic process; down-regulation of oligodendrocyte apoptotic process; downregulation of oligodendrocyte apoptotic process
Parent terms: is a negative regulation of glial cell apoptotic process; is a regulation of oligodendrocyte apoptotic process
Regulates: negatively regulates oligodendrocyte apoptotic process
Aspect: biological process
Evidence codes: IDA direct assay

Genes annotated directly (1):
- GAS6 (growth arrest specific 6): involved in, IDA (occurs in oligodendrocyte) PMID:16723520
